# regulation of DNA damage checkpoint

Organism: Xenopus laevis
Source: Gene Ontology annotations
Aspect: biological process
Evidence codes: ISS sequence or structural similarity

Any process that modulates the frequency, rate or extent of a DNA damage checkpoint.

Genes annotated directly (2):
- fem1b.L (fem-1 homolog B L homeolog): acts upstream of or within, ISS
- rpa2.S (replication protein A2 S homeolog): acts upstream of or within, ISS

Identifier: GO:2000001
Parent terms: is a regulation of cellular response to stress; is a regulation of cell cycle checkpoint
Regulates: regulates DNA damage checkpoint signaling
